canalicular bile acid transport
Macaca mulatta, Gene Ontology annotations

Enables the transfer of bile acid from one side of a hepatocyte plasma membrane into a bile canaliculus. Bile canaliculi are the thin tubes formed by hepatocyte membranes. Bile acids are any of a group of steroid carboxylic acids occurring in bile, where they are present as the sodium salts of their amides with glycine or taurine.

Identifier: GO:0015722
Parent terms: is a bile acid and bile salt transport; is a secretion
Aspect: biological process
Evidence codes: IBA biological aspect of ancestor; IEA electronic annotation

Genes annotated directly (1):
- ABCB11 (ATP binding cassette subfamily B member 11): involved in, IBA; IEA
